ethanolamine-phosphate cytidylyltransferase activity
Bos taurus, Gene Ontology annotations

Catalysis of the reaction: CTP + ethanolamine phosphate = diphosphate + CDP-ethanolamine.

Identifier: GO:0004306
Synonyms: CTP:ethanolamine-phosphate cytidylyltransferase activity; phosphoethanolamine cytidylyltransferase activity
Parent terms: is a cytidylyltransferase activity
Aspect: molecular function
Evidence codes: IBA biological aspect of ancestor; IEA electronic annotation; ISS sequence or structural similarity

Genes annotated directly (1):
- PCYT2 (phosphate cytidylyltransferase 2, ethanolamine): enables, IEA; ISS; IBA
